CDC6 (Homo sapiens): relations recorded in curated interaction databases

CDC6 interacts with ADAMTS6 (BIND) [PMID 16109380]; AKAP8L (BioGRID) [PMID 12538639]; AKT1S1 (BIND) [PMID 16109380]; APC (BIND) [PMID 16109380]; ATF2 (BIND) [PMID 15546613]; ATM (BioGRID) [PMID 20048340]; ATR (BioGRID) [PMID 20048340]; ATRIP (BioGRID) [PMID 20048340]; B3GALNT1 (IntAct/BioGRID) [PMID 21988832]; BAD (BIND) [PMID 15574335, 15990872]; BAG3 (BIND) [PMID 11527400]; BAG4 (BIND) [PMID 11527400]; BAX (BIND) [PMID 15574335, 16109380]; BBC3 (BIND) [PMID 11463392, 15574335, 16109380]; BCL6 (BIND) [PMID 15531890, 15577913]; BID (BIND) [PMID 15574335]; BLVRB (BIND) [PMID 16109380]; BMI1 (BioGRID) [PMID 19462008]; BNIP1 (BIND) [PMID 16109380]; BPNT1 (IntAct/BioGRID) [PMID 28514442]; BRD8 (BIND) [PMID 16109380]; C1QTNF2 (BIND) [PMID 16109380]; C1QTNF9B (BioGRID) [PMID 33961781]; CAMK2A (BIND) [PMID 16109380]; CCL2 (BioGRID) [PMID 21383955].
CDC6 interacts with CCNA2 (BioGRID) [PMID 9566895, 9889196, 10339564]; CCNB1 (BIND/BioGRID) [PMID 10339564, 16109380]; CCNE1 (BioGRID) [PMID 10339564]; CCNF (BioGRID) [PMID 26818844, 33961781, 36114006]; CCNO (BIND) [PMID 16109380]; CD209 (BIND) [PMID 16109380]; CDC14A (BioGRID) [PMID 22117071]; CDC20 (BioGRID) [PMID 14701726]; CDC42EP5 (BIND) [PMID 16109380]; CDCP2 (BioGRID) [PMID 33961781]; CDH23 (BioGRID) [PMID 33961781]; CDK1 (IntAct/DIP/BioGRID) [PMID 10339564, 21041660]; CDK2 (BIND/BioGRID/HPRD) [PMID 9566895, 9889196, 10339564, 15619620]; CDK4 (IntAct/BioGRID) [PMID 22094256]; CDK6 (IntAct/BioGRID) [PMID 22094256]; CDK7 (BIND) [PMID 16109380]; CDKN1A (BIND/IntAct/BioGRID) [PMID 15232106, 25241761]; CDKN2A (BIND/IntAct/BioGRID) [PMID 15232106]; CDT1 (BIND/IntAct/BioGRID) [PMID 14672932, 15232106, 18162579, 25990725, 34599168]; CNOT3 (BIND) [PMID 16109380]; COLEC11 (BioGRID) [PMID 26186194]; CSF2 (BIND) [PMID 16109380]; CTNNB1 (BIND) [PMID 15304487]; CYTH2 (BIND) [PMID 16109380]; DDX39B (BioGRID) [PMID 31160578].
CDC6 interacts with DDX5 (BioGRID) [PMID 31160578]; DPP9 (BIND) [PMID 16109380]; DUSP1 (BIND) [PMID 16109380]; E2F1 (BIND/IntAct/BioGRID) [PMID 10766737, 11799066, 11799067, 12808131, 23397142]; E2F2 (BIND) [PMID 10766737]; E2F3 (BIND) [PMID 10766737]; E2F4 (BIND) [PMID 10766737, 11799066, 11799067, 15525513, 15782160]; EDAR (BioGRID) [PMID 33961781]; EGR1 (BIND) [PMID 16109380]; ERCC1 (BIND) [PMID 16109380]; ERCC2 (BIND) [PMID 16109380]; ERCC8 (BIND) [PMID 16109380]; ESR1 (BIND) [PMID 15304487]; ETS2 (BIND) [PMID 12637547]; FAM131B (IntAct/BioGRID) [PMID 28514442, 33961781]; FGF1 (BIND) [PMID 16109380]; FGFR4 (BIND) [PMID 16109380]; FOSB (BIND) [PMID 16109380]; FOXD1 (BIND) [PMID 16109380]; FST (BIND) [PMID 16109380]; FURIN (BioGRID) [PMID 33961781]; FUT3 (BIND) [PMID 16109380]; FZR1 (BioGRID) [PMID 10995389, 14701726, 21768287]; GALNT10 (BIND) [PMID 16109380]; GAPDHS (BioGRID) [PMID 33961781].
CDC6 interacts with GDF15 (BIND) [PMID 16109380]; GIPC1 (BIND) [PMID 16109380]; GLMP (IntAct/BioGRID) [PMID 28514442, 33961781]; GLRX (BIND) [PMID 16109380]; GPI (BIND) [PMID 16109380]; GPR12 (BioGRID) [PMID 33961781]; GPR17 (BioGRID) [PMID 33961781]; GPR182 (BioGRID) [PMID 33961781]; GRWD1 (BioGRID) [PMID 25990725, 29991511]; H4C1 (BioGRID) [PMID 30804502]; H4C11 (BioGRID) [PMID 30804502]; H4C12 (BioGRID) [PMID 30804502]; H4C13 (BioGRID) [PMID 30804502]; H4C14 (BioGRID) [PMID 30804502]; H4C15 (BioGRID) [PMID 30804502]; H4C16 (BioGRID) [PMID 30804502]; H4C2 (BioGRID) [PMID 30804502]; H4C3 (BioGRID) [PMID 30804502]; H4C4 (BioGRID) [PMID 30804502]; H4C5 (BioGRID) [PMID 30804502]; H4C6 (BioGRID) [PMID 30804502]; H4C8 (BioGRID) [PMID 30804502]; H4C9 (BioGRID) [PMID 30804502]; HAVCR1 (BIND) [PMID 16109380]; HCST (BioGRID) [PMID 33961781].
CDC6 interacts with HDAC3 (BIND) [PMID 16109380]; HEY1 (BioGRID) [PMID 27129302]; HIF1A (BioGRID) [PMID 23405012]; HNF4A (BIND) [PMID 14988562]; HUWE1 (BioGRID) [PMID 17567951]; ICAM1 (BIND) [PMID 16109380]; IER2 (BIND) [PMID 16109380]; IL11 (BIND) [PMID 16109380]; IL20RA (IntAct/BioGRID) [PMID 28514442, 33961781]; IL3 (BIND) [PMID 16109380]; IL4 (BIND) [PMID 16109380]; IL5 (BIND) [PMID 16109380]; IL9 (BIND) [PMID 16109380]; INSR (BIND) [PMID 16109380]; IRF1 (BIND) [PMID 16109380]; ISLR (IntAct/BioGRID) [PMID 26186194, 28514442, 33961781]; ITPR1 (BIND) [PMID 16179951]; JUN (BIND) [PMID 15546613]; JUNB (BIND) [PMID 16109380]; JUND (BIND) [PMID 16109380]; KAT7 (BioGRID) [PMID 16428461]; KCNE3 (BioGRID) [PMID 33961781]; KCNJ14 (BIND) [PMID 16109380]; KLK3 (BIND) [PMID 16109380]; KLRC1 (BioGRID) [PMID 33961781].
CDC6 interacts with LAMP2 (IntAct/BioGRID) [PMID 28514442, 33961781]; LAMP3 (IntAct/BioGRID) [PMID 28514442]; LDLRAD1 (BioGRID) [PMID 33961781]; LENG1 (BIND) [PMID 16109380]; LENG8 (BIND) [PMID 16109380]; LENG9 (BIND) [PMID 16109380]; LIG1 (BIND) [PMID 16109380]; LMNB2 (BIND) [PMID 16109380]; LRWD1 (BioGRID) [PMID 31160578]; MAGEA10 (IntAct/BioGRID) [PMID 28514442]; MANSC1 (IntAct/BioGRID) [PMID 28514442, 33961781]; MAP3K1 (BIND) [PMID 16109380]; MAPK6 (IntAct/BioGRID) [PMID 26972000]; MAX (BIND) [PMID 12808131]; MBD2 (BIND) [PMID 14633992]; MCM10 (BIND/IntAct/BioGRID/HPRD) [PMID 15232106]; MCM2 (BIND/IntAct/BioGRID/HPRD) [PMID 15232106, 23405012]; MCM3 (BIND/IntAct/BioGRID/HPRD) [PMID 10464337, 11046155, 15232106]; MCM5 (BioGRID) [PMID 23405012]; MCM6 (IntAct/BioGRID) [PMID 23397142]; MCM7 (IntAct/BioGRID/HPRD) [PMID 10464337, 12614612, 23397142, 23405012, 25990725]; MCM8 (BIND/BioGRID/HPRD) [PMID 15684404]; MICB (BioGRID) [PMID 33961781]; MSX2 (BIND) [PMID 16109380]; MYADM (BIND) [PMID 16109380].
CDC6 interacts with MYC (BIND/DIP/BioGRID/HPRD) [PMID 10899308, 12808131]; NCOA3 (BIND) [PMID 15788656]; NCOR1 (BIND) [PMID 15531890, 15788656]; NCOR2 (BIND) [PMID 15531890]; NDUFA3 (BIND) [PMID 16109380]; NEDD8-MDP1 (BioGRID) [PMID 33961781]; NOP56 (IntAct/BioGRID) [PMID 26496610]; NPM1 (BIND) [PMID 16109380]; NPRL2 (HPRD) [PMID 12538639]; NR2F6 (BIND) [PMID 16109380]; OAZ1 (BIND) [PMID 16109380]; OGT (BioGRID) [PMID 32994395]; ORC1 (BIND/IntAct/BioGRID/HPRD) [PMID 9566895, 12614612, 15232106, 15684404]; ORC2 (BIND/IntAct/BioGRID/HPRD) [PMID 11046155, 12614612, 15232106]; ORC3 (BIND/IntAct/BioGRID/HPRD) [PMID 15232106]; ORC5 (BIND/IntAct/BioGRID/HPRD) [PMID 15232106]; ORC6 (BIND/IntAct/BioGRID/HPRD) [PMID 15232106]; OS9 (BioGRID) [PMID 33961781]; P4HA2 (BIND) [PMID 16109380]; PCDHB11 (IntAct/BioGRID) [PMID 28514442, 33961781]; PCDHGA5 (IntAct/BioGRID) [PMID 28514442]; PCDHGA7 (BIND) [PMID 16109380]; PCNA (BioGRID) [PMID 9566895]; PDLIM4 (BIND) [PMID 16109380]; PIN1 (BIND) [PMID 16109380].
CDC6 interacts with PLEKHA4 (BioGRID) [PMID 31091453]; PLK1 (IntAct/DIP/BioGRID) [PMID 21041660]; PNKP (BIND) [PMID 16109380]; PNMA2 (BioGRID) [PMID 33961781]; POLA1 (BioGRID) [PMID 26344197]; PON2 (IntAct/BioGRID) [PMID 26186194, 28514442]; POU4F3 (BIND) [PMID 16109380]; PPP2R3A (BIND/BioGRID/HPRD) [PMID 10629059, 18397887]; PPP2R3B (BioGRID/HPRD) [PMID 10629059]; PROZ (IntAct/BioGRID) [PMID 28514442, 33961781]; PSCA (BioGRID) [PMID 33961781]; PSEN1 (BIND) [PMID 10521466]; PSKH1 (BioGRID/HPRD) [PMID 9889196]; PSMC4 (BIND) [PMID 16109380]; PTH2R (BioGRID) [PMID 33961781]; QPCTL (BIND) [PMID 16109380]; RAD50 (BIND) [PMID 16109380]; RAMP2 (BioGRID) [PMID 33961781]; RBL2 (BIND) [PMID 10766737, 15525513, 15861133]; RHOBTB3 (BIND) [PMID 16109380]; RNF149 (BioGRID) [PMID 33961781]; RPS9 (BIND) [PMID 16109380]; RTN4 (BIND) [PMID 11126360]; S100A2 (BioGRID) [PMID 33961781]; SARS2 (BIND) [PMID 16109380].
CDC6 interacts with SCGB2A1 (BioGRID) [PMID 33961781]; SIGLEC12 (BIND) [PMID 16109380]; SLC22A4 (BIND) [PMID 16109380]; SLC22A5 (BIND) [PMID 16109380]; SNRPA (BIND) [PMID 16109380]; SNRPD2 (BIND) [PMID 16109380]; SPTBN4 (BIND) [PMID 16109380]; SQSTM1 (BioGRID) [PMID 29507222, 34893540]; SRC (BIND) [PMID 15788656]; TAF1 (BIND) [PMID 12808131, 15988478]; TAF7 (BIND) [PMID 16109380]; TANK (IntAct/BioGRID) [PMID 30561431]; TBC1D17 (BIND) [PMID 16109380]; TBXA2R (BIND) [PMID 16109380]; TCF7 (BIND) [PMID 16109380]; TERF1 (BioGRID) [PMID 18761675]; TFPT (BIND) [PMID 16109380]; TGFB1 (BIND) [PMID 16109380]; TGFBR2 (IntAct/BioGRID) [PMID 26186194, 28514442, 33961781]; TIGIT (BioGRID) [PMID 33961781]; TMEM9 (BioGRID) [PMID 33961781]; TNFRSF10A (IntAct/BioGRID) [PMID 28514442]; TNFRSF1A (IntAct/BioGRID) [PMID 28514442, 33961781]; TNFRSF1B (BioGRID) [PMID 33961781]; TNFRSF8 (IntAct/BioGRID) [PMID 28514442, 33961781].
CDC6 interacts with TP53 (BioGRID) [PMID 32807901]; TSEN34 (BIND) [PMID 16109380]; TSPAN3 (IntAct/BioGRID) [PMID 26186194, 28514442, 33961781]; TTC4 (IntAct) [PMID 18320024]; TTYH1 (BIND) [PMID 16109380]; UBB (IntAct) [PMID 10995389]; UBE2K (IntAct/BioGRID) [PMID 21988832]; UBR1 (BioGRID) [PMID 8505328]; XAB2 (BIND) [PMID 16109380]; ZNF302 (BIND) [PMID 16109380]; ZNF366 (BIND) [PMID 16109380]; ZNF610 (BIND) [PMID 16109380]; ZNF613 (BIND) [PMID 16109380]; ZNF880 (BIND) [PMID 16109380].
CDC6 is in a complex with GMNN (CORUM) [PMID 15448696]; MCM8 (CORUM) [PMID 15684404]; ORC1 (CORUM) [PMID 15448696]; ORC2 (CORUM) [PMID 15684404].